Disease: AFib amyloidosis
Species: Homo sapiens
Database: Orphanet rare diseases and associated genes
Description: A rare, hereditary amyloidosis with primary renal involvement characterized by fibrinogen A-alpha-chain amyloid deposition predominantly in the kidney glomeruli and clinically presenting with hypertension, uremia, nephrotic syndrome slowly progressing to end-stage renal disease. Extra-renal involvement is possible, due to neurological, cardiac, visceral and vascular amyloid deposition.
Identifier: ORPHA:93562
Parent terms: is a Hereditary amyloidosis with primary renal involvement

Associated genes (1):
- FGA (fibrinogen alpha chain): disease-causing germline mutation(s), PMID:9389696
